Organism: Canis lupus familiaris
Source: Gene Ontology annotations
Aspect: molecular function
Evidence codes: IBA biological aspect of ancestor; IEA electronic annotation; ISS sequence or structural similarity

Genes annotated directly (3):
- B3GAT2 (beta-1,3-glucuronyltransferase 2): enables, IEA; IBA
- B3GAT3 (beta-1,3-glucuronyltransferase 3): enables, IEA; IBA
- B3GAT1 (beta-1,3-glucuronyltransferase 1): enables, IEA; IBA; ISS

GO term: galactosylgalactosylxylosylprotein 3-beta-glucuronosyltransferase activity
Catalysis of the reaction: 3-O-(beta-D-galactosyl-(1->3)-beta-D-galactosyl-(1->4)-beta-D-xylosyl)-L-seryl-[protein] + UDP-alpha-D-glucuronate = 3-O-(beta-D-GlcA-(1->3)-beta-D-Gal-(1->3)-beta-D-Gal-(1->4)-beta-D-Xyl)-L-seryl-[protein] + H+ + UDP.
Identifier: GO:0015018
Parent terms: is a glucuronosyltransferase activity
